microRNA set: calcium-dependent phospholipid binding (GO:0005544)
Species: Mus musculus
Database: miEAA, GO Annotations indirect mature

microRNAs (78):
mmu-miR-384-3p mmu-miR-709 mmu-miR-3094-5p mmu-miR-674-5p mmu-let-7b-5p mmu-miR-3076-3p mmu-miR-181a-5p mmu-miR-24-3p mmu-miR-804 mmu-miR-323-5p mmu-miR-466h-3p mmu-miR-495-3p mmu-miR-706 mmu-miR-1199-5p mmu-miR-466i-3p mmu-miR-466o-3p mmu-miR-425-5p mmu-miR-340-5p mmu-miR-466l-5p mmu-miR-758-3p mmu-miR-124-3p mmu-miR-466m-3p mmu-miR-770-3p mmu-miR-9-5p mmu-miR-329-3p
mmu-miR-3097-5p mmu-miR-223-3p mmu-miR-466k mmu-miR-339-5p mmu-miR-362-3p mmu-miR-741-3p mmu-miR-574-5p mmu-miR-3473d mmu-miR-1933-3p mmu-miR-298-5p mmu-miR-1195 mmu-miR-299a-3p mmu-miR-466d-5p mmu-miR-34a-5p mmu-miR-3110-5p mmu-miR-3092-3p mmu-miR-3473c mmu-miR-1192 mmu-miR-34b-5p mmu-miR-466i-5p mmu-miR-297c-5p mmu-miR-149-5p mmu-miR-324-3p mmu-miR-15a-5p mmu-miR-3074-2-3p
mmu-miR-1971 mmu-miR-17-5p mmu-miR-1960 mmu-miR-297b-5p mmu-miR-10b-5p mmu-miR-335-3p mmu-miR-338-3p mmu-miR-297a-5p mmu-miR-19b-3p mmu-miR-5125 mmu-miR-26a-5p mmu-miR-301b-3p mmu-miR-5135 mmu-miR-1264-5p mmu-miR-3082-5p mmu-miR-3089-5p mmu-miR-292a-5p mmu-miR-302c-3p mmu-miR-411-5p mmu-miR-693-5p mmu-miR-696 mmu-miR-10a-5p mmu-miR-7b-5p mmu-miR-1a-3p mmu-miR-1981-5p
mmu-miR-290a-5p mmu-miR-541-5p mmu-miR-342-3p
